Organism: Homo sapiens
Source: miEAA, NPInter mature

microRNAs (73):
hsa-miR-19b-2-5p hsa-miR-149-3p hsa-miR-645 hsa-miR-19a-3p hsa-miR-1224-3p hsa-miR-129-2-3p hsa-miR-559 hsa-miR-29c-3p hsa-miR-548a-3p hsa-miR-548n hsa-miR-548x-3p hsa-miR-548h-5p hsa-miR-1228-3p hsa-miR-548f-3p hsa-miR-425-5p hsa-miR-19b-1-5p hsa-miR-3148 hsa-miR-29b-2-5p hsa-miR-103a-2-5p hsa-miR-4275 hsa-miR-4282 hsa-miR-3177-3p hsa-miR-2052 hsa-miR-603 hsa-miR-3169
hsa-miR-571 hsa-miR-577 hsa-miR-548i hsa-miR-504-5p hsa-miR-29a-3p hsa-miR-146b-3p hsa-miR-548w hsa-miR-3119 hsa-miR-548c-3p hsa-miR-369-3p hsa-miR-495-3p hsa-miR-548e-3p hsa-miR-670-3p hsa-miR-374a-3p hsa-miR-329-3p hsa-miR-3188 hsa-miR-548j-5p hsa-miR-3065-3p hsa-miR-665 hsa-miR-548b-3p hsa-miR-7-1-3p hsa-miR-4270 hsa-miR-424-3p hsa-miR-578 hsa-miR-141-3p
hsa-miR-362-3p hsa-miR-1229-3p hsa-miR-1321 hsa-miR-126-3p hsa-miR-548g-3p hsa-miR-21-3p hsa-miR-944 hsa-miR-324-3p hsa-miR-3154 hsa-miR-876-3p hsa-miR-765 hsa-miR-1248 hsa-miR-556-3p hsa-miR-378a-5p hsa-miR-466 hsa-miR-513a-3p hsa-miR-548d-3p hsa-miR-374b-3p hsa-miR-2355-5p hsa-miR-3140-3p hsa-miR-7-2-3p hsa-miR-605-5p hsa-miR-3163

microRNA set: KDM5C
